sinusitis
Homo sapiens, Rat Genome Database disease ontology annotations

A paranasal sinus disease involving inflammation of the paranasal sinuses resulting from bacterial, fungal, viral infection, allergic or autoimmune issues. Symptoms can include fever, weakness, fatigue, cough and congestion. There may also be mucus drainage in the back of the throat, called postnasal drip.

Identifier: DOID:0050127
Synonyms: Sinusitides
Parent terms: is a paranasal sinus disease; is a Inflammation; is a Respiratory Tract Infections
Child terms with annotated genes: maxillary sinusitis (1); Rhinosinusitis (56); ethmoid sinusitis (1)
Evidence codes: EXP inferred from experiment; IAGP association of genotype and phenotype; IEP expression pattern; ISO sequence orthology

Genes annotated directly (30):
- AZGP1 (alpha-2-glycoprotein 1, zinc-binding): EXP from CTD PMID:18391768
- CCDC39 (coiled-coil domain 39 molecular ruler complex subunit): IAGP from ClinVar PMID:16199547
- CCL4 (C-C motif chemokine ligand 4): IEP PMID:19786211
- CFB (complement factor B): IEP PMID:14510109
- CFTR (CF transmembrane conductance regulator): EXP from CTD PMID:16083808; IAGP from ClinVar PMID:1695717 | susceptibility, IAGP PMID:11773581
- CHIA (chitinase acidic): severity, IEP PMID:19379605
- CXCL5 (C-X-C motif chemokine ligand 5): IEP PMID:19153309
- DKC1 (dyskerin pseudouridine synthase 1): IAGP from ClinVar PMID:25741868
- DNAH1 (dynein axonemal heavy chain 1): IAGP from ClinVar PMID:25741868
- IL13 (interleukin 13): EXP from CTD PMID:20358028 | susceptibility, IAGP PMID:20358028
- IL1B (interleukin 1 beta): IEP PMID:16358839
- IL2 (interleukin 2): IEP PMID:11758471
- LTA (lymphotoxin alpha): susceptibility, IAGP PMID:11037831
- LTC4S (leukotriene C4 synthase): IAGP PMID:17063752
- MET (MET proto-oncogene, receptor tyrosine kinase): EXP from CTD PMID:18391768
- MMP9 (matrix metallopeptidase 9): IEP PMID:20392482
- MUC5B (mucin 5B, oligomeric mucus/gel-forming): IEP PMID:17063754
- NR3C1 (nuclear receptor subfamily 3 group C member 1): IEP PMID:18396779
- PDGFB (platelet derived growth factor subunit B): IEP PMID:21255638
- PIP (prolactin induced protein): EXP from CTD PMID:18391768
- PLAU (plasminogen activator, urokinase): IEP PMID:21711960
- PLAUR (plasminogen activator, urokinase receptor): IEP PMID:21711960
- PPP1R9B (protein phosphatase 1 regulatory subunit 9B): EXP from CTD PMID:18391768
- SCGB3A2 (secretoglobin family 3A member 2): IEP PMID:21385388
- SCNN1G (sodium channel epithelial 1 subunit gamma): IAGP from ClinVar PMID:12473862
- SFTPA1 (surfactant protein A1): IEP PMID:17599561
- SFTPD (surfactant protein D): IEP PMID:17599561
- TLR2 (toll like receptor 2): IEP PMID:14743629
- TLR4 (toll like receptor 4): IEP PMID:14743629; ISO PMID:16301373
- TLR9 (toll like receptor 9): IEP PMID:17283572; IEP PMID:18416964

Further genes annotated to more specific terms (52):
ANXA1, ALOX5, TLR8, IL5, IL10, OXR1, SPINK5, PCDH1, SERPINE1, PTGS2, IL22RA1, MIR19A, C4A, CYP27B1, IL6, MBL2, TLR7, C3, CCL7, IL1RN, CYP24A1, CDHR3, HGF, IL4, GLCCI1,
TLR6, IGF1, IL17A, PRDX6, CD8A, IRAK4, IL33R, TSLP, TNF, CSTA, IL22, IL17F, MUC5AC, PTGDS, PRKRA, CRLF2, PRNP, TLR3, IL21, GSDMB, TLR5, HLA-DQB1, MIR614, PRG2, RORA,
CCL20, PTGDR2
